Organism: Homo sapiens
Source: Enrichr library Virus-Host PPI P-HIPSTer 2020
Set type: human proteins that interact, or are predicted to interact, with a virus or viral protein
Resource: http://phipster.org/

Genes (19):
SFN STAT1 YWHAH YWHAB ATM STAT3 CBX5 YWHAZ APP YWHAG YWHAQ GRB2 CBX3 SRC FN1 BRCA1 ELAVL1 YWHAE ARHGEF4

Gene list: Human herpesvirus 4 type 2 BRRF2
